Organism: Canis lupus familiaris
Source: Gene Ontology annotations
Aspect: biological process
Evidence codes: IEA electronic annotation

Genes annotated directly (3):
- TBC1D20 (TBC1 domain family member 20): involved in, IEA
- STX18 (syntaxin 18): involved in, IEA
- SORL1 (sortilin related receptor 1): involved in, IEA

GO term: positive regulation of ER to Golgi vesicle-mediated transport
Any process that activates or increases the frequency, rate or extent of ER to Golgi vesicle-mediated transport.
Identifier: GO:1902953
Synonyms: positive regulation of endoplasmic reticulum to Golgi transport; positive regulation of endoplasmic reticulum to Golgi vesicle-mediated transport; positive regulation of ER to Golgi transport; positive regulation of rough endoplasmic reticulum to cis-Golgi transport; positive regulation of rough endoplasmic reticulum to cis-Golgi vesicle-mediated transport; positive regulation of rough ER to cis-Golgi transport
Parent terms: is a positive regulation of intracellular transport; is a regulation of ER to Golgi vesicle-mediated transport
Regulates: positively regulates endoplasmic reticulum to Golgi vesicle-mediated transport
